# Arhinia, Choanal Atresia, and Microphthalmia

Organism: Rattus norvegicus
Source: Rat Genome Database disease ontology annotations
Evidence codes: ISO sequence orthology

Genes annotated directly (1):
- Smchd1 (structural maintenance of chromosomes flexible hinge domain containing 1): ISO from OMIM; ISO from ClinVar PMID:25741868; ISO from CTD PMID:28067909

Identifier: DOID:9007423
Synonyms: arhinia, choanal atresia, microphthalmia; arhinia, choanal atresia, microphthalmia, and hypogonadotropic hypogonadism; ARRHINIA WITH CHOANAL ATRESIA AND MICROPHTHALMIA SYNDROME; BAMS; Bosma arhinia microphthalmia syndrome
Parent terms: is a microphthalmia; is a choanal atresia
